Organism: Homo sapiens
Source: Enrichr library Rummagene signatures
Set type: gene sets mined from supplementary tables of open-access papers
Resource: https://rummagene.com/

Labelled down (712):
AATF, ABCF1, ACAP2, ACIN1, ADNP, AFDN, AHCTF1, AHNAK, AKAP11, AKAP13, AKAP8, AKAP8L, ALKBH5, AMFR, ANAPC2, ANKHD1, ANKHD1-EIF4EBP3, ANKRD17, ANKZF1, ANLN, APBB2, APC, API5, AREL1, ARFGAP1,
ARFGEF2, ARFGEF3, ARFIP1, ARGLU1, ARHGAP11A, ARHGAP12, ARHGAP29, ARHGAP5, ARHGEF12, ARHGEF28, ARID4B, ARL6IP4, ARMCX3, ARNT, ARRB1, ATAD1, ATG2B, ATP6V0A2, ATRX, ATXN2L, AVEN, AXIN1, BABAM1, BAG3, BAG6,
BAP1, BATF3, BAZ1B, BCAR3, BCLAF1, BCR, BIN1, BNIP3, BOD1L1, BRD3, BRIP1, BRPF1, BUB1B, BUD13, BZW2, C2CD2L, CAAP1, CALD1, CANX, CAP2, CARHSP1, CASC3, CASK, CAST, CBX1,
CBX3, CBX4, CBX8, CC2D1A, CCDC43, CCDC6, CCDC8, CCDC86, CCL28, CCNL1, CD276, CD2AP, CD2BP2, CDC42BPB, CDC42EP4, CDK11A, CDK11B, CDK13, CDS2, CENPA, CENPF, CEP170, CEP43, CEP55, CHAF1B,
CHAMP1, CHD1, CHD4, CHRAC1, CLASP1, CLASP2, CLCC1, CLIC6, CLIP1, CLK3, CLN6, CLNS1A, CLUH, CNOT12, CNOT2, CNOT3, CRKL, CRNKL1, CSNK2B, CSTF3, CTR9, CTTN, CTTNBP2NL, CWC22, CWC25,
DBN1, DBR1, DCAF6, DCAF8, DCBLD2, DDX10, DDX18, DDX21, DDX23, DDX24, DDX42, DDX51, DHX16, DIAPH1, DIS3L2, DKC1, DLGAP4, DNAJB1, DNAJB14, DNAJC21, DNM3, DNMT3A, DNMT3B, DNTTIP2, DPYSL2,
DSP, DTD1, DVL3, DYNC1I2, DYNC1LI1, DYNC1LI2, E2F8, EAF1, EAPP, EBAG9, EEF1D, EEF2, EEF2K, EHBP1, EHD2, EI24, EIF3D, EIF4A3, EIF4B, EIF4G1, EIF4G3, EIF5, EIF5B, ELF4, ELL,
EMD, EML3, EML4, ENPP1, EP300, EPB41L2, EPHA2, ERF, ESF1, ESYT2, F2RL1, FANCD2, FANCE, FARP1, FBXO28, FBXW11, FEZ2, FHAD1, FIP1L1, FLCN, FLII, FNBP1, FNBP4, FOXK1, FRMD6,
FTSJ3, FUS, FXR1, FXR2, FYN, G3BP1, GABPA, GAK, GATAD2A, GBF1, GCFC2, GIGYF1, GIGYF2, GIT2, GOLGA4, GOLIM4, GPATCH1, GPATCH8, GPRC5A, GRN, GSE1, GTF2F1, GTF2I, GTF3C4, GTPBP1,
GTSE1, H2AX, HDGF, HDGFL2, HDLBP, HEATR6, HECTD1, HERC2, HEXIM1, HIRIP3, HMGA1, HMGA2, HNRNPC, HNRNPCL1, HNRNPCL2, HNRNPCL4, HNRNPD, HNRNPU, HSF1, HSP90AB1, HSP90AB3P, HSPA8, HUWE1, IFT46, IGF2BP3,
IGF2R, ILF3, INF2, INTS12, IPO5, IRF2BP1, IRS1, IRS2, IRX4, ITGA3, ITPRID2, IWS1, JPH1, JRKL, KAT7, KDM1A, KDM2B, KIAA1671, KIF13A, KIF15, KIF23, KMT2A, KRR1, KRT18, LARP1,
LARP1B, LARP4B, LARP7, LBR, LEMD3, LEO1, LIG1, LIMA1, LIMCH1, LIN37, LIN54, LMNA, LMNB1, LMNB2, LMO7, LPIN2, LRRC47, LRRFIP1, LRWD1, LSM14A, LSM14B, LSR, LUC7L, LUZP1, LYAR,
LYST, MACF1, MAGI3, MAP1B, MAP1S, MAP2K4, MAP3K4, MAP4, MAP4K4, MAP7D1, MAP7D3, MARCKS, MATR3, MB21D2, MBP, MCM2, MCM3, MCM4, MDC1, MDN1, MED19, MEPCE, METAP2, METTL14, MFAP1,
MFSD6, MICAL2, MICAL3, MIDEAS, MIER1, MIER3, MLLT1, MNX1, MORC2, MPHOSPH10, MPHOSPH6, MPHOSPH8, MPRIP, MRPL1, MTCL1, MYBBP1A, MYCBP2, MYO18A, MYO9B, NAA10, NAA38, NACA, NBAS, NCAPG, NCOA5,
NCOR1, NCOR2, NEMF, NES, NEXN, NFIC, NFX1, NIBAN2, NIPBL, NKTR, NOL8, NOLC1, NOM1, NOP2, NOP58, NPM1, NRDC, NSD3, NSMCE3, NUCKS1, NUFIP2, NUMA1, NUP214, NUP35, NUP93,
OCIAD2, OSTF1, OSTM1, OTUD5, OTUD7B, OXR1, PACS1, PACSIN3, PAK2, PAK4, PALM2AKAP2, PAM, PAPOLA, PAPOLG, PARD3, PARD3B, PARD6A, PARG, PAXBP1, PCF11, PCM1, PCYT1A, PDAP1, PDCD4, PDE12,
PDHA1, PDLIM5, PDS5B, PFKFB2, PGM1, PGRMC1, PHC3, PHF14, PHF2, PHF3, PHF6, PHIP, PKM, PLCL2, PLEC, PLEKHG3, PML, PNISR, PNKP, PNPLA6, POLR1A, POLR1F, POLR3C, PPAN, PPAN-P2RY11,
PPFIBP1, PPIG, PPIL4, PPIP5K2, PPME1, PPP1R12A, PPP1R2, PPP1R2B, PPP1R2P1, PPP1R3D, PPP1R7, PPP6R3, PRAP1, PRDM4, PRKAA1, PRKAR1A, PRKAR2A, PRKD3, PRKDC, PRMT3, PRP4K, PRPF3, PRPF38B, PRRC2A, PRRC2B,
PRRC2C, PSIP1, PSMA3, PTGES3, PTPN12, PTPN2, PTPN21, PUM2, PURB, PXN, R3HDM1, RAB11FIP5, RABGAP1, RABGEF1, RABL6, RAD23B, RAF1, RALBP1, RALGAPA1, RANBP2, RANBP9, RAPH1, RASAL2, RBBP6, RBM10,
RBM12, RBM12B, RBM14, RBM14-RBM4, RBM15, RBM15B, RBM25, RBM33, RBM34, RBM39, RBMX, RBMX2, RCOR1, RCOR3, RECQL5, RELL1, REPS1, RERE, RETREG2, RETREG3, RFFL, RFTN1, RHBDF2, RIC8A, RIF1,
RIN1, RIOK1, RNF113A, RNF14, RNF169, RNPS1, ROCK2, RPL23A, RPLP0, RPLP0P6, RPLP1, RPLP2, RPP30, RPRD1B, RPRD2, RPS28, RPS6, RRAGC, RRAS2, RRBP1, RSF1, RSL1D1, RSRC2, SACK1D, SAFB,
SAMHD1, SAP130, SATB2, SCAF1, SCAF11, SCARF2, SCRIB, SERBP1, SF1, SF3B1, SF3B2, SGTA, SH3BP5, SIK3, SLAIN2, SLBP, SLC20A1, SLC38A1, SLC39A7, SLC4A7, SLC9A7, SLC9B2, SLTM, SMARCA1, SMARCA5,
SMARCAD1, SMARCC2, SMC3, SMC4, SMIM13, SNIP1, SNRK, SNRNP200, SNRNP48, SNRNP70, SNX17, SON, SP100, SPAG1, SPAG9, SPEN, SPINDOC, SPIRE1, SPTBN1, SQSTM1, SRCAP, SRFBP1, SRPK1, SRRM1, SRRM2,
SRSF1, SRSF11, SRSF3, SRSF4, SRSF6, SRSF7, SRSF8, SRSF9, SSB, SSR1, STARD13, STIM1, STRN, STT3B, STX1A, STX4, STXBP5, SUMO1, SUPT16H, SUSD5, SUV39H2, SYAP1, SYDE1, SYMPK, TACC2,
TADA3, TAF15, TANC2, TBC1D10B, TBC1D2B, TBC1D4, TCEA1, TCEA3, TCEAL3, TCEAL5, TCOF1, TEX2, TFRC, TGFB1I1, TGOLN2, THOC5, THRAP3, THUMPD1, TICRR, TIMELESS, TJP1, TJP2, TLE3, TLE5, TMEM184B,
TMEM214, TMEM51, TMPO, TMX1, TNIK, TNS1, TOP2A, TOP2B, TOR1AIP1, TP53I11, TPI1, TRA2B, TRIM24, TRIM28, TRIM44, TRIM56, TRIP12, TSSC4, TUBA1C, TXLNA, U2SURP, UBAP2L, UBE2E1, UBE2E2, UBE2E3,
UBE2H, UBR4, UBTF, UFL1, UHRF2, UNC13B, USO1, USP15, USP20, USP36, USP39, UTP18, UTP20, UTP3, VASH1, VDAC1, VDAC2, VIM, VPS4A, VPS4B, VPS50, VRK3, WAC, WAPL, WBP4,
WDR43, WDR55, WDR75, WEE1, WNK1, WRAP53, WRNIP1, WTAP, XPC, XRCC1, XRN2, YAP1, YBX1, YTHDC1, ZBTB7A, ZC3H13, ZC3H18, ZC3H4, ZC3HC1, ZCCHC2, ZCCHC8, ZEB1, ZFAND3, ZFR, ZFYVE19,
ZKSCAN8, ZMYM4, ZMYND8, ZNF185, ZNF318, ZNF592, ZNF638, ZNF655, ZNF800, ZNF830, ZRANB2, ZSWIM8

Gene set: PMC7817781-Table 3.XLSX-DOWN-GENE
Study: PMC7817781
